Organism: Homo sapiens
Source: DSigDB
Evidence: PubChem bioassay activity

Targets (4):
- CYP19A1 (cytochrome P450 family 19 subfamily A member 1): Potency 34.3762 uM
- AHR (aryl hydrocarbon receptor): AhR Potency (uM) 19.3312 uM; Potency 30.6379 uM; AhR Potency (uM) 36.0119 uM; Potency 54.9262 uM
- NR1I2 (nuclear receptor subfamily 1 group I member 2): Potency 0.5012 uM
- AR (androgen receptor): Potency 44.0259 uM; Ratio Potency (uM) 49.3979 uM; Potency 54.4827 uM; AR Potency (uM) 54.4827 uM

Compound: Napropamide
